# regulation of hormone levels

Organism: Macaca mulatta
Source: Gene Ontology annotations
Aspect: biological process
Further genes annotated only to more specific terms: 320
Evidence codes: IEA electronic annotation

Any process that modulates the levels of hormone within an organism or a tissue. A hormone is any substance formed in very small amounts in one specialized organ or group of cells and carried (sometimes in the bloodstream) to another organ or group of cells in the same organism, upon which it has a specific regulatory action.

Genes annotated directly (2):
- RDH10 (retinol dehydrogenase 10): involved in, IEA
- PDX1 (pancreatic and duodenal homeobox 1): involved in, IEA

Identifier: GO:0010817
Parent terms: is a regulation of biological quality
Child terms with annotated genes: regulation of angiotensin levels in blood (10); hormone transport (44); regulation of hormone metabolic process (23); hormone metabolic process (141); regulation of hormone secretion (132)
